Organism: Homo sapiens
Source: Enrichr library COVID-19 Related Gene Sets 2021
Set type: gene sets from coronavirus studies: infection signatures, host interactors and screen hits
Resource: https://maayanlab.cloud/covid19/

Genes (491):
MYLIP, TRAM2, SLCO2B1, DCAF16, HINT3, SLC25A36, NR2F6, RASL11A, AURKA, NEK2, TNFRSF19, ARL17A, MAP1A, ZNF652, MFGE8, ELF3, ARHGEF17, CIC, KIF20A, TET1, RGS3, IGDCC3, MACC1, NKX1-2, WDR72,
CEBPD, DDX52, TPD52L1, LMBRD2, LIFR, DPYSL2, DAB2, IFIT2, ALG10B, CREBBP, PLCH1, EHMT2, ID2, INTS8, FZD2, GLIS3, UBN2, SMO, SLC26A2, TBC1D4, BCAT1, KIF11, N4BP2L2, IRF8, BRD8,
THBS1, P2RY1, KLB, PPP1R3B, PIK3C2B, SLC11A2, GALNT6, CDK19, PRSS16, ADAM22, DCP2, DEPDC1B, B4GALNT2, EMSY, CDX2, ARHGAP28, GALNT10, DTX4, KIAA0232, PRR15L, KRAS, TMEM52B, HMGB2, SETDB2, ASPM,
CCNG1, HOXC6, PRUNE1, SEPHS2, KMT2E, FZD5, SLC40A1, MPP7, SESN1, PAK6, SPAG5, UFL1, SRC, PUS10, PPP2R2B, TRMT1L, CFTR, CREG2, KLHL13, LIMK2, NOL4L, PROM1, UNKL, PAPLN, SAMTOR,
SLC37A4, SYNJ2BP, SKIDA1, DENND5B, PDE7A, GABRA4, PHEX, GDF1, CHD6, RUMY3, SOS1, GTF2I, SDC2, COA5, KDM4C, TMEM37, BMP4, PNRC1, ARID4A, SULT1C2, SEL1L, CXXC5, MAPK14, MPC2, NSL1,
ZBED3, TRAM1, FGD3, HEXIM2, SMTNL2, ZBTB4, SESN3, ACSF2, TTPA, SLC6A6, FITM2, YTHDC1, SKP2, AMACR, CCDC141, FRMD4B, ELF1, HYCC1, SNX27, KLHL5, NPIPB9, NAV2, FGFR2, PIK3R3, SLC46A1,
OAT, TCEAL9, BCR, CETN3, NDC80, DPYSL3, CDKN1B, RHOU, KLHL22, HDHD3, RNF32, NMNAT3, EIF2AK2, TDP2, AJUBA, CACHD1, CHML, HOXA3, CREB3L2, RHOBTB2, ACBD5, PCYT1B, ZBED1, PKP4, ZNF711,
TBX4, MOCS1, ESRRG, PITX2, PCED1B, ATP6V1A, TPST1, LRP4, PKDCC, TCF4, TOR1AIP2, WWC2, RGL1, HNF1A, RARG, SMLR1, CAMK2G, LBR, DAPK1, LRRC8D, SEMA3C, CAB39L, TMEM106B, RASSF8, SERINC5,
PPM1H, DAG1, GNE, ABCC9, CCDC127, SOCS6, TRIM2, GALM, CFL2, TNS3, CITED2, TIA1, PSPH, MID1, CDC50A, NUCKS1, PXMP4, XPC, SPTLC3, UBD, EDC3, SLCO1A2, ACVR1B, KMT2A, SVEP1,
RECQL5, RBBP8NL, ZBTB44, SLC1A1, SMAD5, KLHDC2, TTN, SLC22A23, NSUN7, PHYHIPL, DCAF8, SEMA6A, SOX2, CDC14B, RARB, PDZK1, DUSP16, FZD4, SLC19A3, MECOM, CDKL5, ZNF552, PTPN14, BCL9, OARD1,
DEPDC1, EFNA1, MAP3K1, CEP192, MBNL3, TICAM2, SP8, GRB7, ZNF362, SYNE1, SAXO6, B4GAT1, PLA2G12B, PCYOX1, CKB, GATAD1, ZNF608, KAT14, C1QTNF3, SOSTDC1, NFATC2, KCNJ16, SYNRG, TMTC3, TFEC,
EHHADH, CHST9, SMIM14, CABLES2, AP5S1, RCAN1, DLEU7, VAV3, DRICH1, SIPA1L3, RXRA, SAP30L, LAMA1, ASF1B, FOXN3, NR5A2, RCOR3, LRRC45, FILIP1L, AMMECR1, CCDC25, TVP23C-CDRT4, GYG2, MYCN, ALDH3B1,
CDC25C, HBP1, HELZ, REPIN1, SOWAHB, PHLPP1, SAMD4A, RTKN2, FOXJ1, MSRB1, HOOK3, CCDC117, TM7SF3, ABCC6, CDC42EP3, HMMR, COL5A2, RNF141, ARHGAP24, JADE1, FOXA1, KIF26B, ASB8, PLXNC1, CBX6,
ERBB3, ADGRF4, NR2F2, RORA, BMP2, NTN4, PELI1, CDK6, AKAP7, SOX6, MAGI1, LRFN1, LRP2, TMPRSS2, AXIN2, DNAJC15, AKR1C3, SAMD12, HNF1B, ARHGEF40, AP5M1, GAB1, CADM1, PRMT7, SH3RF2,
SORBS2, LYPD6, LYSMD3, GOLGB1, XPO1, ALDH5A1, NR3C1, PPP4R3B, IPMK, ZMYM2, CYP1A1, FOXA2, EPHA4, LGR5, PCYT2, PRSS8, LRRC20, NUDT18, PLEKHH3, SEPSECS, ZMYM3, NCOA2, ZFYVE26, ANKZF1, NRP2,
CHDH, BUB1, PIWIL2, UBL3, RBM12B, DIS3L, ZNF395, KIAA1217, RFC4, UCK1, RBM47, DBT, KIF12, KITLG, NCOA7, RNF213, VDR, GATA6, IDH1, AMOTL1, ZNF703, AGL, PPM1B, ARID5B, PDZD8,
PRR15, NECTIN3, FAM117A, SP3, CNTNAP2, BLTP3A, NEK9, BUB1B, ARL15, NEU4, ZNF248, CNKSR3, JUND, LIAS, TXNIP, PBX1, TNRC6B, SMAD6, TOM1L2, ATP8A1, CABLES1, ZNF519, TRIP11, DGCR2, TRIM24,
HHLA2, SORL1, SLC44A3, FRAS1, ARHGEF10L, ARMCX3, SLC2A11, NAALAD2, TMEM245, UGT2A3, AKAP5, FBXO30, PRR5, SORBS1, KCNJ8, FAM222A, OVOL1, ZNF439, PDZRN3, TYSND1, PPP1R12B, PLEKHG6, RAB17, GCNT1, IRF2BPL,
SMAD7, G0S2, NXN, ALAD, CEBPA, CROT, ARID1A, AKAP9, CYP2R1, UGP2, PIP5K1B, NHLRC3, TM7SF2, CEP350, PHIP, NEURL3, AMOT, GLYCTK, PPIP5K2, UMAD1, TRPV3, TMEM129, GBF1, AMER3, NADK2,
SLC35E2B, SLC1A3, TMEM170B, ITPR1, OLR1, EPSTI1, RSBN1L, FOXP1, FAM168A, CLCN4, ABHD4, SLC25A12, TRPM7, BICC1, PANK1, BMF

Gene set: 500 genes down-regulated by SARS-CoV-2 in human Caco2 cells at 4h from GSE148729 untreated
Study: GSE148729
